Organism: Danio rerio
Source: FishEnrichr library GO Biological Process GeneRIF
Set type: genes linked to the term through PubMed papers that mention both

Genes (10):
- rab11a (RAB11a, member RAS oncogene family)
- sppl3 (signal peptide peptidase 3)
- appl1 (adaptor protein, phosphotyrosine interacting with PH domain and leucine zipper 1)
- akt2 (AKT serine/threonine kinase 2)
- wnt11 (wingless-type MMTV integration site family, member 11)
- rab5c (RAB5C, member RAS oncogene family)
- sppl2b (signal peptide peptidase like 2B)
- wnt4 (wingless-type MMTV integration site family, member 4)
- musk (muscle, skeletal, receptor tyrosine kinase)
- rab7a (RAB7a, member RAS oncogene family)

Set: protein localization to endosome (GO:0036010)
